GO term: L-gulonate 3-dehydrogenase activity
Species: Sus scrofa
Database: Gene Ontology annotations
Description: Catalysis of the reaction: L-gulonate + NAD+ = 3-dehydro-L-gulonate + H+ + NADH.
Identifier: GO:0050104
Parent terms: is a oxidoreductase activity, acting on the CH-OH group of donors, NAD or NADP as acceptor
Aspect: molecular function
Evidence codes: IBA biological aspect of ancestor; IEA electronic annotation; ISS sequence or structural similarity

Genes annotated directly (1):
- CRYL1 (crystallin lambda 1): enables, IBA; IEA; ISS
